Organism: Drosophila melanogaster
Source: FlyEnrichr library GO Biological Process 2018
Set type: genes annotated to a Gene Ontology biological process

Genes (12):
- Chrac-14 (Chromatin accessibility complex 14kD protein)
- EndoGI (Endonuclease G inhibitor)
- fbl (fumble)
- hid (head involution defective)
- Ilp8 (Insulin-like peptide 8)
- Irbp (Inverted repeat-binding protein)
- Ku80 (Ku80)
- lok (loki)
- p53 (p53)
- rpr (reaper)
- Tctp (Translationally controlled tumor protein)
- Utx (Utx histone demethylase)

Gene set: cellular response to gamma radiation (GO:0071480)
